glycolipid biosynthetic process (GO:0009247)
Caenorhabditis elegans, WormEnrichr library GO Biological Process GeneRIF

Set type: genes linked to the term through PubMed papers that mention both

Genes (11):
cgt-1, cgt-2, cgt-3, erm-1, hyl-2, lec-8, lon-2, manf-1, pign-1, pigv-1, sir-2.1
